inviable stubby multiseptate vegetative cell
Schizosaccharomyces pombe, PomBase single-locus phenotype annotations

A cell morphology phenotype in which a vegetatively growing cell is inviable and has one nucleus and more than one septum, and the cell diameter is larger than normal and the cell length is shorter than normal.

Identifier: FYPO:0005869
Synonyms: inviable stubby multiseptate cell during vegetative growth; inviable watermelon-shaped multiseptate vegetative cell; lethal; stubby multiseptate vegetative cell; stubby multiseptate inviable vegetative cell
Parent terms: is a multiseptate vegetative cell; is a inviable stubby septated vegetative cell

Genes whose perturbation gives this phenotype (1):
- sbg1 (actinomyosin ring linker protein Sbg1): sbg1+ (wild_type, Knockdown, microscopy) PMID:27898700
